PC(20:0/24:1(15Z))
Homo sapiens, Harmonizome dataset HMDB Metabolites of Enzymes

Link: http://www.hmdb.ca/metabolites/HMDB08290
Set type: metabolite
Association: protein-metabolite associations by manual literature curation
Measurement: association by literature curation

Genes (77):
SGMS2, LYPLA1, BDH1, ATP10B, PLSCR2, ATP11A, ATP10D, APOA5, PITPNM2, ABCB4, PLA2G2D, PLA2G4D, ATP8B1, ATP8A2, PLA2G10, PEBP1, LPCAT2, PCTP, PLD4, PITPNM3, MOGAT2, ATP9A, PLA2G3, PLA2G4A, PLA2G12A,
PLSCR5, PLA2G2A, ATP8B2, PLSCR4, PLD2, PITPNA, PLB1, PLA2G2F, PLA2G2C, PLA2G1B, ATP11C, PITPNM1, PLA2G15, PCYT1B, PLTP, PITPNB, PLCD3, LCAT, PLSCR1, LPCAT1, ATP10A, SCGB1A1, PNPLA6, PLA2G4F, LYPLA2,
PLA2G5, ATP8A1, PLD1, PLA2G4E, PLD3, ATP8B3, PEBP4, PEMT, PLA2G2E, PCYT1A, CLC, CEPT1, ATP11B, CHPT1, LRAT, SGMS1, ATP8B4, PLD6, PLA2G4B, LPCAT3, PLA2G4C, PLA2G12B, PTDSS1, CHKA, PLSCR3,
PLA2G6, ARFGAP1
